Organism: Mus musculus
Source: Mouse Genome Informatics, Mammalian Phenotype annotations of single-gene genotypes

Genes whose perturbation gives this phenotype (4):
- Cux1 (cut-like homeobox 1): Cux1<tm2Ejn>/Cux1<tm2Ejn> PMID:11839809
- Dsg4 (desmoglein 4): Dsg4<arm>/Dsg4<arm>
- Ercc2 (excision repair cross-complementing rodent repair deficiency, complementation group 2): Ercc2<tm2(ERCC2)Jhjh>/Ercc2<tm2(ERCC2)Jhjh> PMID:9651581
- Scd1 (stearoyl-Coenzyme A desaturase 1): Scd1<ab-2J>/Scd1<ab-2J> PMID:10854228

Phenotype: enlarged hair follicles
increased size of the epidermal invaginations from which the hair shaft develops
Identifier: MP:0000381
Parent terms: is a abnormal hair follicle morphology
